Organism: Rattus norvegicus
Source: Alliance of Genome Resources disease annotations
Evidence codes: IDA direct assay; IEA electronic annotation

Associated genes (3):
- Plau (plasminogen activator, urokinase): implicated via orthology, IEA based on PLAU (Hsa)
- Tnc (tenascin C): marker via orthology, IEA based on TNC (Hsa)
- Trem1 (triggering receptor expressed on myeloid cells 1): implicated, IDA PMID:20819512

Disease: pleural empyema
A soft tissue infectious disease that involves accumulation of pus in the pleural cavity as a result of infection within the lung (pneumonia) or a lung abscess spreading into the space. The symptoms include cough, fever, chest pain, sweating and shortness of breath.
Identifier: DOID:3798
Synonyms: abscess of pleural cavity; abscess of thorax; chest empyema; empyema of pleura; empyema of pleura without fistula; empyema with fistula
Parent terms: is a pleural disease; is a Empyema; is a Respiratory Tract Infections
